# nucleoplasm part (GO:0044451)

Organism: Drosophila melanogaster
Source: FlyEnrichr library GO Cellular Component 2018
Set type: genes annotated to a Gene Ontology cellular component

Genes (156):
Ada3, Art4, ash1, bru1, Caf1-55, can, caz, Cdc45, Cdk7, Cfp1, CG10185, CG10366, CG10931, CG11560, CG12219, CG12605, CG14005, CG14252, CG15073, CG1603, CG17440, CG18766, CG1894, CG30020, CG3347,
CG4282, CG4707, CG6254, CG7239, CG7368, CG8388, CG8677, CG9932, chm, coil, Coq2, CycH, d4, Dlip3, dom, E(Pc), E(var)3-9, e(y)3, E(z), ear, Elp2, Elp4, enok, esc, Fcp1,
Gas41, gpp, hay, Ing3, Jarid2, Kdm4A, Kdm4B, Kdm5, kmg, kto, Lsm10, Lsm11, Mat1, MED14, MED17, MED18, MED26, MED31, MED4, MED6, MED7, MED8, mia, Mnn1, mof,
MRG15, mrn, msl-3, nej, nht, Nipped-A, Orc3, Pk34A, Polr1C, Polr1D, Polr2A, Polr2B, Polr2C, Polr2D, Polr2E, Polr2F, Polr2G, Polr2H, Polr2I, Polr2J, Polr2K, Polr2L, Polr3A, Polr3B, Polr3C,
Polr3D, Polr3E, Polr3F, Polr3G, Polr3I, Polr3K, pzg, rept, rgr, RYBP, sa, Sbf, skd, sov, Spt3, Ssl1, ssp, Su(z)12, Taf1, Taf10, Taf10b, Taf11, Taf12, Taf12L, Taf13,
Taf2, Taf3, Taf4, Taf5, Taf6, Taf7, Taf8, Taf9, Tbp, tbrd-1, tbrd-2, Tfb1, Tfb4, Tfb5, TfIIA-L, TfIIA-S, TfIIA-S-2, TfIIEalpha, TfIIEbeta, TfIIFalpha, TfIIFbeta, Tip60, Trf, Trf2, trx,
tth, uri, vers, Wdr82, Xpd, Ythdc1
